# Alfuzosin Hydrochloride

Organism: Homo sapiens
Source: DSigDB
Evidence: PubChem bioassay activity

Targets (1):
- NFE2L2 (NFE2 like bZIP transcription factor 2): Ratio Potency (uM) 19.5689 uM; Potency 23.7083 uM
